Organism: Homo sapiens
Source: DSigDB
Evidence: text mining of abstracts

Genes named with it (16):
- INS (insulin): PMID 24843637, 21273395, 21646283, 21593296, 24320758, 23874074
- MPP2 (MAGUK p55 scaffold protein 2): PMID 24129189, 24805918, 24348591, 21964769, 23489805, 23116613
- APP (amyloid beta precursor protein): PMID 23973293, 23536825, 21525299, 24529525, 24529525
- GCG (glucagon): PMID 19821955, 20133507, 22338093, 21712007, 23068961, 23769065
- BID (BH3 interacting domain death agonist): PMID 22533526, 22018679, 21208359, 24362411, 22471248, 21732798
- GLP1R (glucagon like peptide 1 receptor): PMID 21584276, 20418194, 21693680, 20357801, 24275181, 22727533
- HBB (hemoglobin subunit beta): PMID 21792552, 23225378, 24664620, 24902584, 21856595, 21700561
- PHETA1 (PH domain containing endocytic trafficking adaptor 1): PMID 21487080, 22589391, 24418070, 20857056, 24064009, 22345417
- ALB (albumin): PMID 20887299, 24308627, 24152968, 23110609, 21923591, 22554832
- LNPEP (leucyl and cystinyl aminopeptidase): PMID 23141817, 23158895, 20371755, 24640977, 20234354, 21900381
- TCP1 (t-complex 1): PMID 22174428, 21209033, 23481614, 22693487, 20203154, 22234463
- INSR (insulin receptor): PMID 24529520, 21966329, 23011726, 24840661, 22938097
- GIP (gastric inhibitory polypeptide): PMID 20337586, 20417856, 23125920, 24418070, 21966329, 24557215
- DPP4 (dipeptidyl peptidase 4): PMID 20417187, 20005262, 20709939, 24322742, 21332446, 22608780
- TAS2R62P (taste 2 receptor member 62, pseudogene): PMID 23973293, 23536825, 23536825, 21525299, 24529525, 24529525
- PNPLA3 (patatin like domain 3, 1-acylglycerol-3-phosphate O-acyltransferase): PMID 22176969, 23676586, 23432843, 23432843, 23275352, 23152772

Compound: victoza
